Organism: Homo sapiens
Source: singleCellBase
Tissue: Nose

Markers, PMID 32371071 (1):
ACKR1

Cell type: Endothelial cells, Nose
Papers: Activation of the 15-lipoxygenase pathway in aspirin-exacerbated respiratory disease
